Organism: Drosophila melanogaster
Source: FlyBase phenotype annotations (phenotypic class, or the anatomical structure affected)

Genes whose perturbation gives this phenotype (1):
- Egfr (Epidermal growth factor receptor): Egfr<f7> PMID:28306127; Egfr<top-CA> PMID:28306127

Phenotype: anterior dorsal histoblast nest abdominal 5
Bilaterally-paired histoblast nest found in the epidermis of abdominal segment 5. This nest is found in an anterior dorsal position and contains approximately 15 cells.
Identifier: FBbt:00001802
Parent terms: is a anterior dorsal histoblast nest abdominal; part of larval abdominal segment 5
